Organism: Homo sapiens
Source: DSigDB
Evidence: ChEMBL activity

Targets (2):
- ATAD5 (ATPase family AAA domain containing 5): Potency 11577.4 nM
- NR1H4 (nuclear receptor subfamily 1 group H member 4)

Compound: nimodipine
